Organism: Homo sapiens
Source: miEAA, miRTarBase mature

microRNAs (4):
- hsa-miR-122-5p
- hsa-miR-4645-5p
- hsa-miR-4673
- hsa-miR-6798-3p

microRNA set: HLA-DQA1
